Gene list: terfenadine BOSS
Species: Homo sapiens
Database: Enrichr library DSigDB
Set type: genes related to a drug: targets, kinase assay hits, perturbation signatures and literature links
Resource: http://tanlab.ucdenver.edu/DSigDB/DSigDBv1.0/

Genes (28):
- ABCB1 (ATP binding cassette subfamily B member 1)
- ADRB2 (adrenoceptor beta 2)
- APAF1 (apoptotic peptidase activating factor 1)
- CACNA1H (calcium voltage-gated channel subunit alpha1 H)
- CYGB (cytoglobin)
- CYP19A1 (cytochrome P450 family 19 subfamily A member 1)
- CYP2C8 (cytochrome P450 family 2 subfamily C member 8)
- DRD1 (dopamine receptor D1)
- DRD3 (dopamine receptor D3)
- EPAS1 (endothelial PAS domain protein 1)
- GMNN (geminin DNA replication inhibitor)
- HIF1A (hypoxia inducible factor 1 subunit alpha)
- HLP (hyperkeratosis lenticularis perstans)
- HTT (huntingtin)
- KCNH2 (potassium voltage-gated channel subfamily H member 2)
- MAP1LC3A (microtubule associated protein 1 light chain 3 alpha)
- MAP4K2 (mitogen-activated protein kinase kinase kinase kinase 2)
- MDM2 (MDM2 proto-oncogene)
- MDM4 (MDM4 regulator of p53)
- MITF (melanocyte inducing transcription factor)
- MMP14 (matrix metallopeptidase 14)
- MTOR (mechanistic target of rapamycin kinase)
- S1PR4 (sphingosine-1-phosphate receptor 4)
- STK33 (serine/threonine kinase 33)
- TDP1 (tyrosyl-DNA phosphodiesterase 1)
- THPO (thrombopoietin)
- TNFRSF10B (TNF receptor superfamily member 10b)
- UBE2N (ubiquitin conjugating enzyme E2 N)
